Organism: Homo sapiens
Source: Harmonizome dataset HMDB Metabolites of Enzymes
Set type: metabolite
Association: protein-metabolite associations by manual literature curation
Measurement: association by literature curation

Genes (77):
ABCB4 APOA5 ARFGAP1 ATP10A ATP10B ATP10D ATP11A ATP11B ATP11C ATP8A1 ATP8A2 ATP8B1 ATP8B2 ATP8B3 ATP8B4 ATP9A BDH1 CEPT1 CHKA CHPT1 CLC LCAT LPCAT1 LPCAT2 LPCAT3
LRAT LYPLA1 LYPLA2 MOGAT2 PCTP PCYT1A PCYT1B PEBP1 PEBP4 PEMT PITPNA PITPNB PITPNM1 PITPNM2 PITPNM3 PLA2G10 PLA2G12A PLA2G12B PLA2G15 PLA2G1B PLA2G2A PLA2G2C PLA2G2D PLA2G2E PLA2G2F
PLA2G3 PLA2G4A PLA2G4B PLA2G4C PLA2G4D PLA2G4E PLA2G4F PLA2G5 PLA2G6 PLB1 PLCD3 PLD1 PLD2 PLD3 PLD4 PLD6 PLSCR1 PLSCR2 PLSCR3 PLSCR4 PLSCR5 PLTP PNPLA6 PTDSS1 SCGB1A1
SGMS1 SGMS2

Set: PC(14:1(9Z)/20:5(5Z,8Z,11Z,14Z,17Z))
Link: http://www.hmdb.ca/metabolites/HMDB07918
